# abnormal airway basal cell differentiation

Organism: Mus musculus
Source: Mouse Genome Informatics, Mammalian Phenotype annotations of single-gene genotypes

abnormal or arrest of differentiation of the long-lived multipotent stem cell population of the pseudostratified airway epithelium; changes in the lineage choice of BCs or their undifferentiated daughters might contribute to the mucous cell hyperplasia, metaplasia or squamous metaplasia seen in many respiratory disorders

Genes whose perturbation gives this phenotype (1):
- Chrna7 (cholinergic receptor, nicotinic, alpha polypeptide 7): Chrna7<tm1Bay>/Chrna7<tm1Bay> PMID:19808646

Identifier: MP:0011114
Parent terms: is a abnormal cell differentiation; is a abnormal airway basal cell morphology
